HSD17B2 (Homo sapiens): relations recorded in MSigDB transcription factor motif sets

HSD17B2 has its expression controlled by AR; MAZ.